L6 corticothalamic-projecting glutamatergic cortical neuron, allen brain
Homo sapiens, Human Reference Atlas ASCT+B tables

Organ: allen brain

Gene markers (10):
AC005909.2, AC016687.2, AC021613.1, AC023503.1, ADAMTSL1, B3GLCT, COL24A1, MCTP2, S100Z, SULF1
